# Hepatocyte precursors, Liver

Organism: Mus musculus
Source: singleCellBase
Tissue: Liver

Markers, PMID 33208554 (1):
Afp

Papers: Single-cell omics analysis reveals functional diversification of hepatocytes during liver regeneration
